Organism: Homo sapiens
Source: KEA3, PhosphoSitePlus 2021 library
Content: substrates from PhosphoSitePlus

Substrates (8):
CD274, EIF2AK3, H3C1, MAP3K5, SIRT1, SNX8, STAT1, STAT5A

Kinase: JAK1 (Janus kinase 1)
